# negative regulation of proteasomal ubiquitin-dependent protein catabolic process (GO:0032435)

Organism: Mus musculus
Source: miEAA, GO Annotations indirect mature

microRNAs (52):
- mmu-miR-1192
- mmu-miR-1195
- mmu-miR-1197-3p
- mmu-miR-122-5p
- mmu-miR-1264-3p
- mmu-miR-126a-5p
- mmu-miR-129-5p
- mmu-miR-136-5p
- mmu-miR-149-5p
- mmu-miR-155-5p
- mmu-miR-15a-5p
- mmu-miR-17-5p
- mmu-miR-181a-5p
- mmu-miR-188-5p
- mmu-miR-1896
- mmu-miR-1912-3p
- mmu-miR-19b-3p
- mmu-miR-210-3p
- mmu-miR-223-3p
- mmu-miR-24-3p
- mmu-miR-26a-5p
- mmu-miR-301b-3p
- mmu-miR-3086-3p
- mmu-miR-3087-3p
- mmu-miR-3089-5p
- mmu-miR-3110-5p
- mmu-miR-324-3p
- mmu-miR-339-5p
- mmu-miR-340-5p
- mmu-miR-344d-3p
- mmu-miR-344e-3p
- mmu-miR-3470a
- mmu-miR-34b-5p
- mmu-miR-362-5p
- mmu-miR-363-5p
- mmu-miR-410-3p
- mmu-miR-425-5p
- mmu-miR-452-3p
- mmu-miR-495-3p
- mmu-miR-5101
- mmu-miR-5125
- mmu-miR-5135
- mmu-miR-541-5p
- mmu-miR-546
- mmu-miR-667-3p
- mmu-miR-669a-3-3p
- mmu-miR-669a-3p
- mmu-miR-669o-3p
- mmu-miR-690
- mmu-miR-758-3p
- mmu-miR-7b-5p
- mmu-miR-804
